microRNA set: endoplasmic reticulum membrane fusion (GO:0016320)
Species: Homo sapiens
Database: miEAA, GO Annotations indirect mature

microRNAs (24):
hsa-miR-1260b hsa-miR-1276 hsa-miR-155-5p hsa-miR-1827 hsa-miR-193b-3p hsa-miR-24-3p hsa-miR-3136-5p hsa-miR-361-5p hsa-miR-383-3p hsa-miR-4284 hsa-miR-4311 hsa-miR-4439 hsa-miR-4466 hsa-miR-4639-5p hsa-miR-4731-3p hsa-miR-4746-3p hsa-miR-4801 hsa-miR-5002-3p hsa-miR-583 hsa-miR-675-5p hsa-miR-7977 hsa-miR-877-3p hsa-miR-92a-3p hsa-miR-943
